# lipid transport (GO:0006869)

Organism: Caenorhabditis elegans
Source: WormEnrichr library GO Biological Process 2018
Set type: genes annotated to a Gene Ontology biological process

Genes (31):
- abt-1 (ABC transporter domain-containing protein)
- abt-2 (ABC transporter domain-containing protein)
- abt-4 (ABC transporter domain-containing protein)
- abt-5 (ABC transporter domain-containing protein)
- abt-6 (pseudo)
- aex-1 (C2 domain-containing protein aex-1)
- aex-2 (G-protein coupled receptor aex-2)
- aex-3 (MAP kinase-activating death domain protein)
- aex-5 (Endoprotease aex-5)
- cav-1 (Caveolin;Caveolin-1)
- cav-2 (Caveolin-2)
- ced-7 (ABC transporter ced-7;ABC transporter domain-containing protein)
- cert-1 (Ceramide transfer protein)
- cup-5 (Polycystin cation channel PKD1/PKD2 domain-containing protein)
- exp-1 (Gamma-aminobutyric acid receptor exp-1)
- K08E4.2 (Glycolipid transfer protein domain-containing protein)
- lbp-8 (Fatty acid-binding protein homolog 8)
- lrp-1 (Low-density lipoprotein receptor-related protein)
- mrp-4 (Multidrug resistance-associated protein 1)
- nrf-5 (Nose resistant to fluoxetine protein 5)
- num-1 (Numb-related protein 1;PID domain-containing protein)
- obr-3 (PH domain-containing protein)
- pbo-4 (Na(+)/H(+) exchanger protein 7)
- pbo-5 (Proton-gated ion channel subunit pbo-5)
- prel-1 (PRELI/MSF1 domain-containing protein)
- prel-3 (PRELI/MSF1 domain-containing protein)
- strt-10 (START domain-containing protein 10)
- strt-7 (Phosphatidylcholine transfer protein)
- tag-296 (Glycolipid transfer protein domain-containing protein)
- tat-1 (Phospholipid-transporting ATPase tat-1)
- Y82E9BR.14 (Glycolipid transfer protein domain-containing protein)
